GOBP_RESPONSE_TO_METHIONINE
Mus musculus, MSigDB 2026.2.Mm, GO biological process

response to methionine

Exact source: GO:1904640

Members (9):
- Mat2a (methionine adenosyltransferase 2A)
- Mtor (mechanistic target of rapamycin kinase)
- Nfe2l2 (nuclear factor, erythroid derived 2, like 2)
- Nprl2 (NPR2 like, GATOR1 complex subunit)
- Pck1 (phosphoenolpyruvate carboxykinase 1, cytosolic)
- Prmt1 (protein arginine N-methyltransferase 1)
- Rraga (Ras-related GTP binding A)
- Samtor (S-adenosylmethionine sensor upstream of mTORC1)
- Slco1b2 (solute carrier organic anion transporter family, member 1b2)
